# Myositis

Organism: Homo sapiens
Source: Enrichr library GeDiPNet 2023
Set type: genes associated with a disease
Resource: http://gedipnet.bicnirrh.res.in/

Genes (59):
ADAR AP4B1-AS1 ATG5 ATP6V1G2 ATP6V1G2-DDX39B C1QA C1R C4A CAPN3 CAV3 CCR1 DDX39B DGKQ DNASE1L3 ERAP1 FAM111B FAS FOXP3 HCP5 HLA-B HNRNPA2B1 IFIH1 IGHG1 IGHG2 IGKC
IL10 IL12A IL12A-AS1 IL12RB2 IL1RN IL23R IRAK1 IRF5 KLRC4 LAMA2 MEFV MICB NCF2 PRR12 PSMB4 PSMB9 PSTPIP1 PTPN11 PTPN22 RNASEH2A RNASEH2B RNASEH2C SAMHD1 SMG7 SPP1
STAT4 TARS1 TLR4 TNFRSF1A TNIP1 TNPO3 TREX1 TYK2 UBAC2
